Organism: Rattus norvegicus
Source: Gene Ontology annotations
Aspect: biological process
Evidence codes: IBA biological aspect of ancestor; IEA electronic annotation; ISO sequence orthology

Genes annotated directly (1):
- Btbd18 (BTB domain containing 18): involved in, IBA; IEA; ISO

GO term: piRNA transcription
The cellular synthesis of Piwi-interacting RNA piRNAs, a class of 24- to 30-nucleotide RNA derived from repeat or complex DNA sequence elements and processed by a Dicer-independent mechanism.
Identifier: GO:0140541
Synonyms: Piwi-associated RNA transcription; PIWI-interacting RNA transcription
Parent terms: is a DNA-templated transcription
